Organism: Mus musculus
Source: CellMarker 2.0
Tissue: Sciatic nerve
Condition: normal

Marker genes (1):
- Kcnj10 (potassium inwardly-rectifying channel, subfamily J, member 10): experiment (PMID 32994417)

Cell type: Satellite glial cell, Sciatic nerve
Papers: Satellite glial cells promote regenerative growth in sensory neurons. Nature communications 2020 (PMID 32994417)
